ITSN1 (Homo sapiens): relations recorded in MSigDB transcription factor motif sets

ITSN1 has its expression controlled by CEBPA; GFI1; MEF2A; MYOD1; PAX4; PITX2; POU2F1; POU3F2; REPIN1; RFX1; SP1; TCF12.